Disease: familial progressive hyperpigmentation with or without hypopigmentation
Species: Homo sapiens
Database: Rat Genome Database disease ontology annotations
Description: A skin disease characterized by progressive, diffuse hyperpigmentation of variable intensity sometimes associated with cafe-au-lait macules and larger hypopigmented ash-leaf macules that has material basis in heterozygous mutation in the KITLG gene on chromosome 12q21.32.
Identifier: DOID:0111373
Synonyms: familial progressive hyperpigmentation; FPHH; melanosis universalis hereditaria; MUH
Parent terms: is a autosomal dominant disease; is a Hyperpigmentation
Evidence codes: IAGP association of genotype and phenotype

Genes annotated directly (1):
- KITLG (KIT ligand): IAGP from ClinVar; IAGP from OMIM; IAGP from ClinVar PMID:24033266; 1 more
